# PMC5077964-oncotarget-07-31623-s004.xlsx-Cluster2 UP In Nutlin Wip1i-Gene Symbol

Organism: Homo sapiens
Source: Enrichr library Rummagene signatures
Set type: gene sets mined from supplementary tables of open-access papers
Resource: https://rummagene.com/

Labelled up (610):
RHBDF2, SFN, LRRC25, FBXL16, FHL2, CBLB, REV3L, HAPLN3, MSI2, SIK1, ZNF654, RAB3B, AFF4, PPL, IGF2R, HS1BP3, ANO9, CCN1, HIC2, TANC1, PTPRU, ARC, PRKAB1, TNFRSF10C, PTK7,
FRMPD2B, RGS20, VPS13C, DLGAP4, SNX29, DHRS3, EDEM1, MEGF11, PVRIG, SON, SLC22A23, IDUA, PTPN21, PSG9, NF1, ANGPTL1, PSG3, NADSYN1, BHLHE40, GCNT4, EPHX1, CMTM3, BEX1, SYT15B, NTSR1,
TUBB6, ADM2, ZNF561, ERRFI1, DNMBP, KIAA1614, TMC7, TEP1, EML2, NANOS1, CIC, SGSH, PGAP1, LRP10, TSPAN5, PTPRQ, GOLGB1, ARHGAP30, FBXO22, WASHC2A, BTBD19, CSF1, EPPK1, RGS2, ALOXE3,
ARHGAP20, DOCK8, AMPH, NIPAL1, FMN1, FRMPD2, IL4R, PLEKHM3, RASAL1, RIN1, N4BP2L1, ALDH7A1, NECTIN4, NCKAP5, CEACAM1, RHOD, HPX, CCNG2, ISYNA1, CLIP1, SLC60A1, TLE4, STAG3, PPP1R13L, RUNX2,
CPEB4, SLC2A1, YPEL5, TSHZ2, HEG1, DOCK3, LCE1C, IL6R, LRATD1, PSD3, CSNK1G1, COL2A1, FXYD3, ARHGEF3, TNFRSF21, NHLH2, CMIP, SACK1F, MRI1, CCDC90B, EGR1, VAMP8, PCBP4, PLXNB1, GPR34,
DDIT3, GALNT2, AHNAK2, TRANK1, IFFO2, APLP1, MOSPD1, BDKRB2, STAT4, TMEM63B, BMPR2, PMEPA1, SLC4A11, AAK1, SERPINE2, CLCN7, LCOR, KLHL24, PRKD2, TAS2R14, STARD4, KRT20, NNAT, SERPINB8, SEC14L1,
CYGB, MBD5, SESN3, SPNS2, CMBL, NINJ1, SOCS2, ZFC3H1, LCAT, KLF4, CECR2, ALOX5, IGF1R, RARB, SRGAP1, SOX9, FAT1, BEX2, SLC25A16, NTPCR, SASH1, ZBTB38, DSP, KRT17, TRIM35,
MDM4, MOB3C, ASCC3, RALGAPB, ZNF469, TP53INP2, FADS3, GABRD, BCLAF3, GRAMD2B, TMEM144, NTF4, TECPR2, EPB41L1, ICOSLG, SERPINE1, DOCK6, SNX29P2, SLC12A6, DSE, TTYH3, PM20D1, SCRIB, ZNFX1, PVALB,
LATS2, MIDN, MAP2K3, LTBP2, MYO6, WRAP73, HIPK2, EDIL3, VWCE, STAT3, MAP3K14, CD109, RGS6, FBRS, RETSAT, LRRTM2, MAP4K4, NTN1, LYSMD4, LITAF, MLPH, PLCXD2, ANXA4, WNT7B, STARD9,
CCR7, CCNK, ABAT, KIAA1671, HAS3, NOTCH1, RNF19A, SORCS2, TGFA, TNFRSF10A, ZFYVE1, PSG4, TGFBR3, PSME4, PSG1, BIRC3, PHLDA1, NDUFAF8, CDC42BPG, EFNB1, GATAD2B, LRRC15, KSR1, MFGE8, RALGDS,
EVI2B, BEND7, GPCPD1, SLC38A7, RIMS3, FOSL2, HIVEP1, LPXN, JAZF1, HECTD3, PSG7, TM7SF3, TMEM8B, NFAT5, SAT1, SHOC1, ZNF488, PNRC1, FBXO44, JUP, ABTB3, COL17A1, TNFSF9, RTL5, MAPK13,
ABTB2, ZNF275, ESPN, LHFPL2, PLXNA2, MFSD6, VAMP5, AHR, GBE1, FYN, SMTN, RHOC, CPEB3, ZNF516, PHYH, OTULINL, WASHC2C, ERO1B, CRPPA, TMEM63A, TRIM32, EGFR, DTX4, SLC12A7, PLEKHF1,
PDLIM1, NIBAN2, COBLL1, ADAM12, ATN1, DNAJB2, DKK1, PANK1, PDZD2, IQSEC2, MYO10, CALD1, MRAS, SRGAP3, MAMDC4, CASK, ARL15, TSSK1A, OMG, KIAA0513, F8, NGFR, SYT13, CELSR2, MXD1,
TNS4, ASPG, FBXL13, PAPPA, KHNYN, TMEM131, BBS1, CEACAM7, CAPN1, STX6, AJM1, IRF9, PCLO, TMBIM1, MAST3, SPRY1, NACC2, BCL9L, MYO15B, HSD17B7, IRGQ, EPHB3, PIK3CB, MYO5A, CEACAM6,
PLD1, ZNF217, TFEB, PLBD2, CBFA2T3, SPAG1, TBC1D2, BTG3, CEACAM5, HS3ST5, CCS, APAF1, RABGGTA, CD82, KLF3, PARD6G, RPS6KA2, NLRX1, UCP2, MOV10, SIRT2, PLIN4, BLCAP, MAP3K9, TNFRSF10D,
TSPYL2, NHSL3, VPS13D, SERINC5, TTC28, MAPK11, CEMIP2, TSSK1B, MCC, MKNK2, ATXN1, CLSTN2, FLYWCH1, MAPRE3, RAMP1, DQX1, RIOK3, DCLK1, WNT4, NBEA, PLEKHN1, AXL, PITPNM1, THRB, MPZL2,
F11R, CYP19A1, NXN, TGFBI, WHRN, LAMC1, ARRDC4, KPNA7, MAP1LC3B, RGS12, PLEKHA8, TMEM68, SAT2, HBEGF, LYST, CLMN, ADAMTSL4, ALPK3, ZNF562, BMERB1, SPIRE2, SBK1, KDM5B, ZNF266, GM2A,
ATOSA, GRB7, CNOT6, MAP3K12, USP49, GREP1, XPR1, ABHD4, TPP1, AHDC1, PPP1R3B, CASKIN1, SMG6, MAP1LC3B2, SLC22A15, MYO1E, TRAFD1, EEIG1, PDE4D, MR1, XYLT1, ABCC1, ANXA1, CALHM1, BCL3,
RBMS1, BMP1, NOS1AP, CDC42SE1, KDM4B, ZSWIM6, PARM1, FLNA, GRINA, MEF2D, CGNL1, THBS3, EPHB4, SMAD5, PPM1J, KRT15, CXCR6, SPEN, CCDC120, GPR18, SOWAHB, MAST4, ELL2, NRG4, KDM6B,
RUNX1, TRPV3, ZSWIM4, LMNA, UNC13A, ARHGAP42, SLC35D1, SAMD4A, E2F7, ZDHHC7, HELZ, SECTM1, BLOC1S2, MIMS2, MUC20, ARHGEF4, NOTCH3, ATXN3, PDE4A, YPEL3, DSC2, SYTL2, FBXL18, ULBP2, PMAIP1,
HSPA4L, DTX1, HOOK3, HSPG2, ADAP2, BCL10, TOM1L2, NPAS1, GRIN3B, C1QL3, ATP2A2, CCDC6, LAMA3, UBN2, RALGPS1, ISM1, SLC8A1, KCTD11, PPP1R15A, ISCU, ST6GALNAC2, SHANK2, SYT15, UBTD1, ANGPTL2,
COL4A5, CASZ1, MGRN1, PSG6, NTN4, PPP1R14C, OCIAD2, PHLDB3, RSPH3, ZFP36L1, MUC16, KAZN, TAB3, PRRG2, EIF1, FAM20A, EDN2, TNFAIP8, TSPEAR, PERP, TEX9, LCE1B, CAV2, SPATA7, PDK4,
PSG8, PLEKHA8P1, PXDN, EPS8L1, EXOC6B, HK2, EOMES, NUAK2, ULBP1, TNKS2, FZD5, CABYR, IDS, MAK, ZNF383, RAB37, PTPN12, SNTB1, HGSNAT, SPATS2L, ZNF385A, MARF1, OLFM2, BICD1, RFNG,
TMEM229B, RBM41, LCE1E, PML, PACS1, TNFRSF10B, RFX7, PLIN1, DSEL, WDR81, MBD6, DYNLT4, FYCO1, PHPT1, ULBP3, GXYLT1, IGFBP4, SKI, AHNAK, FBXL20, GLIPR2, PID1, MON2, GPR82, MAPKBP1,
CERS5, RGS16, SLC31A2, KIAA1217, RIT1, LHFPL6, DPYSL4, DTX2, RPTN, DNAH11

Study: PMC5077964
